Organism: Caenorhabditis elegans
Source: miRecords validated targets

Validated targets (1):
- cdh-3 (Cadherin-3): PMID 20421599

microRNA: cel-mir-52
